Organism: Caenorhabditis elegans
Source: WormEnrichr library Coexpression Predicted GO Biological Process 2018
Set type: genes predicted for the term from their co-expression with genes already linked to it

Genes (200):
aat-5, abts-3, acc-4, ace-3, acr-12, acr-2, acy-1, acy-2, aex-3, aex-6, ags-3, amt-3, apl-1, avr-14, bug-1, cab-1, cal-4, cal-5, capa-1, ccb-1, cdk-14, cdka-1, ceh-23, cha-1, che-12,
cho-1, cka-2, ckk-1, ckr-2, cle-1, clip-1, cmk-1, cpna-5, dat-1, deg-1, dhcr-7, dlk-1, dop-2, dop-3, dop-5, dsh-1, dyc-1, dyf-6, eat-16, egl-30, F09G8.5, F10E7.9, F21D12.3, F43C9.2, fkh-9,
flp-1, flp-11, flp-12, flp-16, flp-18, flp-21, flp-8, flp-9, fos-1, frm-3, gar-1, gar-2, gar-3, gbb-2, gcy-18, gcy-23, gcy-8, glc-3, glc-4, glr-1, glr-5, gnrr-4, gpa-3, gsa-1, hlh-30,
iff-2, ift-139, inpp-1, ins-1, ins-18, ins-3, ipp-5, jkk-1, jnk-1, jph-1, kin-1, kin-29, kin-36, klu-1, kvs-1, lev-1, lgc-36, lgc-38, lgc-39, lgc-4, lgc-46, lgc-55, lgc-58, lite-1, lron-14,
madd-4, marc-5, mca-2, mdl-1, mec-1, mec-10, mec-17, mec-18, mec-2, mec-3, mec-7, mec-9, mef-2, mgl-1, mps-1, nac-3, nca-2, ncx-4, nhr-31, nhx-5, nlp-14, nmr-1, npr-16, npr-18, pde-1,
pde-4, pdfr-1, pkc-2, plc-1, pros-1, ptb-1, qui-1, rab-3, rab-37, ras-1, rbf-1, rcan-1, rfip-1, rga-6, rgs-1, rgs-3, ric-3, rpl-11.2, sad-1, saeg-1, sbt-1, scd-2, sem-4, ser-2, slo-2,
snet-1, snf-11, sng-1, snn-1, snt-1, snt-4, snt-7, sol-1, sra-12, sulp-1, svh-5, syd-1, tag-180, tbc-16, tbc-18, tmc-1, tnc-2, tom-1, trk-1, trp-1, tsp-15, twk-13, twk-17, twk-18, twk-43,
twk-48, tyra-3, unc-10, unc-103, unc-104, unc-115, unc-13, unc-14, unc-17, unc-18, unc-25, unc-36, unc-41, unc-43, unc-47, unc-58, unc-77, unc-79, unc-8, unc-80, unc-86, unc-9, unc-96, vab-3, Y42A5A.1

Gene list: positive regulation of pathway-restricted SMAD protein phosphorylation (GO:0010862)
